Relations of Homo sapiens NTS in MSigDB transcription factor motif sets, through Pathway Commons

NTS has its expression controlled by ATF3; ELF1; FOXO4; LEF1; MEF2A; MSX1; REPIN1; SPI1; SRY; TEF.